# water-sensing neuron

Organism: Drosophila melanogaster
Source: Alliance of Genome Resources curated wild-type expression

A gustatory neuron that is responsive to pure water or low osmolarity (Freeman and Dahanukar, 2015).

Genes expressed here (1):
- ppk28 (pickpocket 28): (adult stage, in situ reporter) PMID:28164781; (adult stage, in situ reporter) PMID:32142695

Identifier: FBbt:00058155
Parent terms: is a gustatory receptor neuron
Child terms with annotated genes: water-sensing neuron of labellar taste bristle (1)
